# Lennox-Gastaut syndrome

Organism: Homo sapiens
Source: Rat Genome Database disease ontology annotations
Evidence codes: IAGP association of genotype and phenotype; ISS sequence or structural similarity

A childhood electroclinical syndrome that is characterized by frequent seizures and intellectual disability that present in early childhood.

Genes annotated directly (12):
- GATM (glycine amidinotransferase): IAGP from ClinVar
- CCND2 (cyclin D2): IAGP from ClinVar PMID:24705253
- CACNA1A (calcium voltage-gated channel subunit alpha1 A): IAGP from ClinVar PMID:28492532
- GABRG2 (gamma-aminobutyric acid type A receptor subunit gamma2): IAGP from ClinVar PMID:22539854
- RARS2 (arginyl-tRNA synthetase 2, mitochondrial): IAGP from ClinVar PMID:25741868
- ZEB2 (zinc finger E-box binding homeobox 2): IAGP from ClinVar PMID:28492532
- HSPA8 (heat shock protein family A (Hsp70) member 8): IAGP from ClinVar PMID:25741868
- CHD2 (chromodomain helicase DNA binding protein 2): IAGP from ClinVar PMID:25741868
- DGKD (diacylglycerol kinase delta): ISS from MouseDO
- DNM1 (dynamin 1): IAGP from ClinVar PMID:25741868
- GABRB3 (gamma-aminobutyric acid type A receptor subunit beta3): ISS from MouseDO
- SCN2A (sodium voltage-gated channel alpha subunit 2): IAGP from ClinVar PMID:25741868

Identifier: DOID:0050561
Synonyms: childhood epileptic encephalopathy with diffuse slow spikes and waves; epileptic encephalopathy, Lennox-Gastaut type; Lennox-Gastaut syndromes; Lennox syndrome; macrocephaly and epileptic encephalopathy
Parent terms: is a childhood electroclinical syndrome
